# regulation of monocyte differentiation

Organism: Macaca mulatta
Source: Gene Ontology annotations
Aspect: biological process
Evidence codes: IEA electronic annotation

Any process that modulates the frequency, rate or extent of monocyte differentiation.

Genes annotated directly (1):
- FOXP1 (forkhead box P1): involved in, IEA

Further genes annotated to more specific terms (10):
APCS, CD4, CD74, CDK6, DCSTAMP, FES, HOXA7, IL34, MYC, ZFP36L1

Identifier: GO:0045655
Parent terms: is a regulation of myeloid leukocyte differentiation
Regulates: regulates monocyte differentiation
Child terms with annotated genes: negative regulation of monocyte differentiation (4); positive regulation of monocyte differentiation (6)
